GO term: ceramide phosphoethanolamine synthase activity
Species: Macaca mulatta
Database: Gene Ontology annotations
Description: Catalysis of the reaction: an N-acyl-sphingoid base + CDP-ethanolamine = an N-acyl-sphingoid 1-phosphoethanolamine + CMP + H+.
Identifier: GO:0002950
Parent terms: is a phosphotransferase activity, for other substituted phosphate groups
Aspect: molecular function
Evidence codes: IBA biological aspect of ancestor; IEA electronic annotation

Genes annotated directly (3):
- SAMD8 (sterile alpha motif domain containing 8): enables, IBA; IEA
- SGMS1 (sphingomyelin synthase 1): enables, IBA; IEA
- SGMS2 (sphingomyelin synthase 2): enables, IBA; IEA
